Organism: Rattus norvegicus
Source: miEAA, miRWalk GO mature

microRNAs (1):
- rno-miR-34a-5p

microRNA set: GO0003344 pericardium morphogenesis
